Transcription factor: KLF6 (KLF transcription factor 6)
Species: Homo sapiens
Database: ChEA3 tissue library, ovary
Content: genes co-expressed with the factor in samples of this tissue

Co-expressed genes (300):
FOS EGR1 PTGS2 FOSB BNIP3L PPP1R15B LDLR JUN ARFGAP3 ZFAND5 TCAF1 TAB3 KLHL4 APPL2 UGP2 DHCR24 FKBP5 NR4A1 DPYSL3 WI2-1896O14.1 PRKAR2B NR5A2 TNFSF11 PRRG1 EGR2
SLC6A6 SLC46A3 HPCAL4 NPTX2 TMEM229A MCL1 C3orf36 ZEB2 GASK1B SERINC1 ACSL4 TMEM200A CTB-50E14.5 SEMA3A WIPF3 STAR KIF13B SORBS2 CPM PLA2G4A SLC47A1 SPHKAP IL6ST SMIM3 NPY2R
DUSP1 GLDN ATP6V1D MAP3K5 RTL9 PXYLP1 PORCN MBOAT4 HSD11B1 ST3GAL4 NT5C1A FHOD3 ADAMTS9 CUL4B ZFP36 AC013461.1 PLP1 ECE1 TECRL DCAF12L2 SLCO2A1 SERINC3 RUNX2 SMARCA1 GARIN4
ARHGAP20 RDX CITED1 CMAS CHST3 RPL17P46 RP11-815D16.1 SFRP5 ELOVL5 CD99 SRPX HS2ST1 ALDH3A2 ARL6IP1 STOM MGARP ANKRD22 RP11-1113L8.2 FOXO1 AADAC AMOTL1 MORF4L2 RGL1 GREB1 OCRL
HSD3B2 NREP MFSD6 GAPDHP74 HIF1A CCDC69 AREG PRKX RHOU RHOB ATP1A1 ZNF189 SGK1 NOBOX RP1-229K20.5 FUT4 CSGALNACT1 CYP51A1P2 TNFAIP3 BMP3 PWWP3B FLRT2 LCN9 RHBDD2 UBE2FP1
RP11-364B14.3 PRKCH RP5-1055C14.6 AQP2 TMX4 RBM22 FNDC4 RAB20 PPP3CA TCEAL1 GSTA4 CST2 TGM4 RGS2 ITPR1 ELK1 ZNF275 ALAD MTMR2 HSPB3 THBS4 WDR44 GPC6 AC110754.3 RP11-217F16.1
PTGES TCAF2P1 RAPGEF4 VCF1 CALM1 CHST7 EGR4 LACC1 BBS12 RPL7P19 TMEM87A GATA6 CYRIA HSD3BP1 PSAP IRAK3 MSMO1 FDX1 PEG3 UBXN4 ADORA2BP1 CCKBR RP11-12D5.2 LINGO2 MYO1B
C11orf96 RNF14 MMP19 TIMP1 CYP11A1 INHA USP13 ACE2 FLNB TMEM229B RAB8B MDH1 NFIL3 CYP51A1 GATA4 PANX1 TMEM37 EGR3 CAP1 ADPRH ME2 ACAN SCARB1 FLVCR2 PCSK6
KL C2CD2 FGF12 IDI1 GREB1L SRPX2 TMEM150C PCNX1 SAMHD1 HMGCR MERTK RP11-809N8.5 LRAT UFSP2 HSPG2 LRRC8C SCD LPCAT3 ENTPD6 GK MRO JCAD EAF1 TFE3 FGFBP2
SGCB SMIM14 CDC14B TDG HDC EDEM1 GPAT3 C1orf141 DUSP6 RP11-498D10.8 TRGV7 OSMR TSC22D3 ELAPOR2 PCGF5 TCEAL9 GRB14 MAPRE2 KLF4 CRISPLD2 CSDC2 GNS AOC3 SAT1 FOSL2
AD000671.6 CBFB PTPRN RIOK3 PPP1R15A SLC19A2 NTS CCBE1 ZDHHC9 HMGCS1 CITED2 ABHD5 CHP1 ARMCX3 ARHGAP42 MAP3K13 LRRC8A TES PRKCA RPL21P133 JADE1 TTC27 RALB PHF10 DIRAS3
WASF1 MTATP6P11 CELA2B ARLN ARHGAP6 NFKBIZ EIF2S1 NSG1 RP11-155G14.5 C6orf62 SOCS5 CYP2AB1P NAMPT COPS8 NUDT16 WNK3 CXCL8 PTPRH LL0XNC01-37G1.2 TRPC3 COQ10B PAM DNAJA2 TMEM43 SEC31A
